Organism: Sus scrofa
Source: Gene Ontology annotations
Aspect: cellular component
Further genes annotated only to more specific terms: 392
Evidence codes: IBA biological aspect of ancestor; IEA electronic annotation

Genes annotated directly (3):
- CHRNA9 (cholinergic receptor nicotinic alpha 9 subunit): part of, IBA
- ZACN (zinc activated ion channel): part of, IBA
- CHRNA10 (cholinergic receptor nicotinic alpha 10 subunit): part of, IBA

Genes annotated directly: part of, IEA (12):
SLC30A5 ATP6V0B SLC6A19 CNGB3 SLC30A2 A0A287BA99 SLC7A8 ACE2 CNGA3 SLC3A1 SLC30A8 ATP6V0C

GO term: transmembrane transporter complex
A transmembrane protein complex which enables the transfer of a substance from one side of a membrane to the other.
Identifier: GO:1902495
Parent terms: is a membrane protein complex; is a transporter complex
Child terms with annotated genes: monoatomic ion channel complex (256); respiratory chain complex I (52); respiratory chain complex III (11); respiratory chain complex IV (27); ATPase dependent transmembrane transport complex (52); mitochondrial pyruvate carrier complex (1)
